Organism: Homo sapiens
Source: Harmonizome dataset GeneRIF Biological Term Annotations
Set type: biological term
Association: gene-biological term associations from literature-supported statements describing functions of genes
Measurement: association by literature curation

Genes (508):
ACAN, ACTA2, ACTG2, ACVR1B, ADAM9, ADAMTS1, ADAMTS13, ADIPOQ, ADM, ADORA2A, ADRA2B, AEBP1, AGT, AGTR1, AKT1, ALPG, ALPL, ALPQTL4, AMBP, ANKH, ANTXR1, APOB, ARG1, ARG2, ARHGEF7,
ASPN, ATP2A2, B2M, B3GAT1, BAG1, BCAR1, BDKRB2, BGLAP, BGN, BMP1, BMP2, BMP4, BRS3, C1QA, C4BPA, CALR, CASP3, CASR, CAT, CAV1, CCL11, CCL18, CCL2, CCL20, CCL24,
CCL3, CCN1, CCN2, CCN3, CCN5, CCNE1, CD34, CD36, CD40, CD44, CDC42, CDH1, CDH2, CDKN1A, CDKN1B, CDKN2B, CERT1, CFH, CHAD, CHI3L1, CHUK, CIITA, CMA1, COCH, COL10A1,
COL11A1, COL11A2, COL12A1, COL13A1, COL14A1, COL15A1, COL16A1, COL17A1, COL18A1, COL19A1, COL1A1, COL1A2, COL22A1, COL23A1, COL24A1, COL25A1, COL27A1, COL28A1, COL2A1, COL3A1, COL4A1, COL4A2, COL4A3, COL4A4, COL4A5,
COL4A6, COL5A1, COL5A2, COL5A3, COL6A1, COL6A2, COL6A3, COL6A4P1, COL6A4P2, COL6A5, COL6A6, COL7A1, COL8A2, COL9A1, COL9A2, COL9A3, COLGALT1, COLGALT2, COMP, CREB3L2, CRK, CRKL, CRTAP, CSF1, CSF2,
CSF3, CSH2, CSNK2A1, CSPG4, CTHRC1, CTNNB1, CTSB, CTSK, CTSL, CTSS, CTTN, CUX1, CXCL12, CXCL13, CXCL8, CXCR4, CYP2E1, DCN, DCSTAMP, DCX, DDAH1, DDR1, DDR2, DHX9, DICER1,
DLC1, DMD, DOCK1, DOCK5, DOK2, DPP4, DSEL, DYM, ECM1, EDA, EDN1, EDNRA, EFEMP1, EGF, EGFR, EGR1, EIF3I, EIF4EBP1, ELANE, ELN, ENG, EP300, EPAS1, EPCAM, ESR1,
ETFB, ETS2, EXT1, F10, F13A1, F2, F2R, F2RL1, F3, F8, FAP, FAS, FCGR2A, FER, FERMT3, FES, FGA, FGB, FGF2, FGF7, FGG, FKBP10, FKBP14, FLI1, FLNA,
FMOD, FN1, FOXO1, FOXO3, FZD1, GABRR2, GADD45B, GAPDH, GCNT1, GDF5, GH1, GHRL, GNA12, GP1BA, GP6, GRIA1, GRK2, GSN, HABP2, HADHA, HAVCR1, HGF, HIF1A, HLA-DRB1, HMGA2,
HMGB1, HMOX1, HNRNPA1P10, HNRNPA2B1, HNRNPK, HOXD3, HSF1, HSPA5, HSPE1, HSPG2, HYOU1, IBSP, ID1, IDO1, IFNG, IGF1, IGF1R, IGF2, IGFBP3, IGFBP4, IHH, IL10, IL13, IL15, IL17A,
IL17F, IL17RA, IL18, IL1B, IL2RA, IL33, IL33R, IL4, IL6, IL6R, IL7, ILK, INSR, IRF6, ITGA1, ITGA11, ITGA2, ITGA2B, ITGA3, ITGA5, ITGA6, ITGAV, ITGB1, ITGB1BP1, ITGB3,
JAK2, JUN, KAT2B, KCNN4, KDR, KISS1, KITLG, KLF11, KLF6, LACRT, LAIR1, LAIR2, LAMA1, LAMA2, LAMA5, LAMC1, LAMC2, LARP6, LEP, LGALS1, LGALS9, LMX1B, LOX, LOXL2, LPL,
LPP, LRP1, LUM, MAP3K11, MAPK1, MAPK14, MAPK3, MAPK8, MATN3, MBL2, MEP1A, MEP1B, MFGE8, MIA2, MIF, MIR10A, MIR1228, MIR145, MIR181C, MIR29A, MIR637, MIR675, MMP1, MMP10, MMP11,
MMP12, MMP13, MMP14, MMP2, MMP20, MMP26, MMP3, MMP7, MMP8, MMP9, MRC2, MRTFA, MSR1, MUC5AC, MUSK, MYB, MYH10, MYH9, MYOC, NAMPT, NEDD4, NEWENTRY, NFE2L2, NFKB1, NOS3,
NR1I2, NR2C2, NR3C1, OPHN1, OPTC, OSCAR, OVOL2, P2RX1, P2RY1, P2RY12, P3H1, P3H2, P4HA1, P4HA2, P4HA3, PCBP1, PCOLCE, PDGFA, PDGFB, PDGFRA, PDGFRB, PDPK1, PECAM1, PEPD, PIK3CA,
PLA2G2A, PLAU, PLCG2, PLD1, PLG, PLOD2, POMC, POSTN, PPARG, PRDX5, PREB, PRELP, PREX1, PRKACA, PRKCA, PRKCD, PRKCE, PRKCH, PRKCZ, PRKD1, PROCR, PRSS1, PRSS2, PRTN3, PSMD4,
PTEN, PTGER2, PTGS2, PTH, PTH1R, PTK2, PTPA, PTPN11, PXN, RAC1, RACK1, RB1CC1, RBMS3, RFX1, RFX5, RHOA, RLN2, ROCK1, RRAS, RRBP1, RUNX2, S100A4, S100A9, S1PR1, S1PR2,
S1PR3, SAA1, SCX, SDC1, SDCBP, SEC13, SEC23A, SEC24B, SEC31A, SELL, SERPINB5, SERPINE1, SERPINF1, SERPINH1, SFN, SFTPD, SHH, SIRT6, SLC4A11, SLFN5, SMAD1, SMAD2, SMAD3, SMAD4, SMAD5,
SMAD7, SNAI1, SOD1, SOD2, SOS1, SOX9, SP1, SP3, SPARC, SPARCL1, SPP1, SRC, SRF, SRGAP1, SRGN, STAT3, STIM1, STRAP, SYK, SYT1, TAC1, TGFA, TGFB1, TGFB1I1, TGFB2,
TGFB3, TGFBI, TGFBR1, TGFBR2, TGM2, TIMP1, TM4SF5, TNF, TNFRSF11B, TNFSF11, TNNT2, TNS2, TNXB, TP53, TRAM2, TSC1, TSC2, TXN, TYROBP, VCL, VDR, VEGFA, VIM, VPS39, VSIR,
VTN, VWA1, VWF, WNT1, WNT4, WNT5A, YBX1, ZNF469

Gene list: collagen
